Organism: Homo sapiens
Source: Enrichr library PPI Hub Proteins
Set type: proteins that physically interact with the named protein or belong to its complex
Resource: http://amp.pharm.mssm.edu/X2K

Genes (189):
MBD5 NCL1 ILV2 CP36 PHYL ABP140 RDX CR18854 NEDD8 GPI17 ZNF410 PIN4 LTV1 GABARAPL1 GABARAP BEM2 YWHAB KHDRBS2 BMS1 YWHAZ GABARAPL2 MOB2 MAP1LC3A FUN12 GCN3
SSE1 BFR1 MEPCE MAPK1 NFKBIA ATG9 SFR1 CIAO1 MAP1LC3B TRADD OGDH CYLD EGD2 ESR1 PUS1 TWDLD MYO10A TNFRSF1A KRR1 AMN1 RELA UBP3 HPS4 BTK ADE3
TMA22 GRB2 GSK3B ESR2 NCOA4 BOCKSBEUTEL IRS1 ABCC8 SCJ1 MAS1 PWP2 BTAF1 TSPAN31 A PXL1 HRB1 RTS1 MAP3K14 HSP90AA1 DHX15 IKBKB RUMP E2F2 HNRNPK NOB1
ERP1 PRKCE MMD RAD21 UBC GCN1 SSZ1 HAUS6 SCARF2 HCR1 SETD2 NIMC1 SRFBP1 TRAF1 RPL2A HTB1 CDC27 YCP4 CDK2 AKT1 SUP35 TRIM21 RPL23A NAT10 WWOX
TMA20 NFKB1 CP38 NAT1 BYSL TYR1 RAPGEF1 RPL9 RPD3 LSM3 ARP7 RPL18A BUD14 REB1 MAPK13 YNK1 KAT2A CPR73D MAPK9 SPOCK1 TPD3 AGO1 IKBKG IXR1 RO60
MAPK3 FBXW7 APL3 POL12 TIF5 HTA2 ACS2 TWDLW COQ4 EAS GSP2 WIPI1 ATG5 RBP4 KOI URA7 NAM9 ABF2 HSPA4 AGO2 AATF ZASP52 NFKB2 TWDLJ MAP3K7
ARRB1 CDC28 CPR92F NOP14 ORC1 PPN MTS BCH1 TNFRSF1B APL2 PES1 YWHAE TAF1 IPO5 RGD1 DNAJC2 NRF1 RYBP TMA64 PRKCD SSB1 DDX49 NDRG1 TYS1 IMP4
RIX7 NPR1 SLC2A4 TWDLE HRR25 KRI1 ARRB2 CD40LG MST89B SBP1 TOY FUN19 DLG4 APEX2

Gene set: RPS3
